Gene list: CAPSAZEPINE
Species: Homo sapiens
Database: Harmonizome dataset DGIdb Drug Targets 2026
Description: A benzazepine that is 2,3,4,5-tetrahydro-1H-2-benzazepine which is substituted by hydroxy groups at positions 7 and 8 and on the nitrogen atom by a 2-(p-chlorophenyl)ethylaminothiocarbonyl group. A synthetic analogue of capsaicin, it was the first reported capsaicin receptor antagonist. (Chemical Entities of Biological Interest Ontology, CHEBI_70773)
Link: https://dgidb.org/results?searchType=drug&searchTerms=CAPSAZEPINE
Set type: drug
Association: protein-drug associations by data aggregation and curation
Measurement: association by data aggregation

Genes (21):
TRPV1, ALOX15B, RGS4, MPHOSPH8, DRD1, CBX1, HPGD, KDM4E, BAZ2B, ALDH1A1, HSD17B10, IDH1, CYP2C9, MAPT, KDM4A, CYP2C19, GMNN, CYP1A2, CYP2D6, EHMT2, CYP3A4
